# interleukin-15 receptor binding

Organism: Mus musculus
Source: Gene Ontology annotations
Aspect: molecular function
Evidence codes: IEA electronic annotation; ISO sequence orthology

Binding to an interleukin-15 receptor.

Genes annotated directly (1):
- Syk (spleen tyrosine kinase): enables, IEA; ISO

Identifier: GO:0016170
Parent terms: is a cytokine receptor binding
